Sylvisorex ollula: curated Gene Ontology annotations
Source: UniProt-GOA
Evidence codes: ISS sequence or structural similarity

mitochondrial electron transport, NADH to ubiquinone (biological process, GO:0006120)
- MT-ND2 (NADH-ubiquinone oxidoreductase chain 2): involved in, ISS

mitochondrial respiratory chain complex I assembly (biological process, GO:0032981)
- MT-ND2: involved in, ISS

mitochondrial inner membrane (cellular component, GO:0005743)
- MT-ND2: located in, ISS

NADH dehydrogenase (ubiquinone) activity (molecular function, GO:0008137)
- MT-ND2: enables, ISS
